Sugarcane mosaic virus SC: curated Gene Ontology annotations
Source: UniProt-GOA
Evidence codes: ISS sequence or structural similarity

host cell cytoplasm (cellular component, GO:0030430)
- P25242 (Genome polyprotein): located in, ISS
